Organism: Homo sapiens
Source: Rat Genome Database disease ontology annotations
Evidence codes: EXP inferred from experiment; IAGP association of genotype and phenotype; ISS sequence or structural similarity

Genes annotated directly (1):
- SNCA (synuclein alpha): EXP from CTD; IAGP from OMIM; IAGP from ClinVar PMID:25741868; 1 more

Disease: Parkinson's disease 4
A late onset Parkinson disease that has material basis in heterozygous triplication of the SNCA gene, which encodes alpha-synuclein, on chromosome 4q22.
Identifier: DOID:0060895
Synonyms: autosomal dominant Lewy body Parkinson's disease 4; autosomal dominant Lewy body Parkinson disease 4; autosomal dominant Parkinson's disease 4; autosomal dominant Parkinson disease 4; PARK4
Parent terms: is a autosomal dominant disease; is a late onset Parkinson's disease; is a Lewy body dementia
